# neurodegeneration with brain iron accumulation

Organism: Xenopus tropicalis
Source: Alliance of Genome Resources disease annotations
Evidence codes: IEA electronic annotation

A neurodegenerative disease characterized by progressive iron accumulation in the basal ganglia and other regions of the brain, resulting in extrapyramidal movements, such as parkinsonism and dystonia.

Associated genes (5):
- ppcdc (phosphopantothenoylcysteine decarboxylase): implicated via orthology, IEA based on Ppcdc (Dme)
- crata (carnitine O-acetyltransferase a): implicated via orthology, IEA based on CRAT (Hsa)
- reps1 (RALBP1 associated Eps domain containing 1): implicated via orthology, IEA based on REPS1 (Hsa)
- ndufab1 (NADH:ubiquinone oxidoreductase subunit AB1): implicated via orthology, IEA based on ND-ACP (Dme)
- fthi (ferritin heavy chain 1): implicated via orthology, IEA based on FTH1 (Hsa)

Further genes annotated to more specific terms (15):
c4h19orf12, coasy, dcakd, MGC75752, pank1, pank2, pank3, pank4, pla2g6, snca, sncb, sncg, wdr45, wipi1, wipi2

Identifier: DOID:0110734
Synonyms: NBIA; neurodegeneration with brain iron accumulation (NBIA)
Parent terms: is a neurodegenerative disease; is a iron metabolism disease; is a neuroaxonal dystrophy
Child terms with annotated genes: neurodegeneration with brain iron accumulation 2A (1); neurodegeneration with brain iron accumulation 2B (1); neurodegeneration with brain iron accumulation 3 (1); neurodegeneration with brain iron accumulation 4 (1); neurodegeneration with brain iron accumulation 5 (3); neurodegeneration with brain iron accumulation 6 (2); pantothenate kinase-associated neurodegeneration (7)
